Relations of Homo sapiens ZSCAN2 in MSigDB transcription factor motif sets, through Pathway Commons

ZSCAN2 has its expression controlled by FOXO4; IRF1; LEF1; MAZ; PCBP1; SOX9; SP1.